# BENZIMIDAZOLE

Organism: Homo sapiens
Source: DSigDB
Evidence: text mining of abstracts

Genes named with it (13):
- BUB1 (BUB1 mitotic checkpoint serine/threonine kinase): PMID 20660191, 24756216, 20016277, 23243128, 23440991, 20729907
- AKR1B1 (aldo-keto reductase family 1 member B): PMID 23713567, 20040022, 19962793, 19962793, 19962793
- CDT1 (chromatin licensing and DNA replication factor 1): PMID 22417686, 20825689, 24907555, 20236823, 20649571, 20649571
- POLD3 (DNA polymerase delta 3, accessory subunit): PMID 22530910, 21507645, 23444170, 21550240, 24460140, 24460140
- TUBB4B (tubulin beta 4B class IVb): PMID 20825689, 20451524, 20063268, 18980850, 21962969, 20684865
- PPARG (peroxisome proliferator activated receptor gamma): PMID 20073471, 20073471, 22357520, 20026644, 20656494, 24155042
- AGT (angiotensinogen): PMID 22309912, 24007859, 23621998, 22291447, 23563275, 20937029
- SLC52A2 (solute carrier family 52 member 2): PMID 24461289, 23265900, 23414837, 24934572, 20639110, 23906422
- PI3 (peptidase inhibitor 3): PMID 20967343, 22836215, 24790943, 22467462, 22417128, 21739939
- TUBE1 (tubulin epsilon 1): PMID 22347287, 21140905, 23981529, 23504054, 23747346, 20649571
- CYGB (cytoglobin): PMID 21984016, 21634430, 20511651, 24907555, 20033131, 21436403
- AURKB (aurora kinase B): PMID 24756216, 22436611, 22417128, 24135855, 24135855
- CYP2C8 (cytochrome P450 family 2 subfamily C member 8): PMID 22239545, 24238902, 20502879, 23802731, 20033131, 21436403
